Organism: Homo sapiens
Source: Harmonizome dataset HMDB Metabolites of Enzymes
Set type: metabolite
Association: protein-metabolite associations by manual literature curation
Measurement: association by literature curation

Genes (34):
- APOA1 (apolipoprotein A1)
- APOA4 (apolipoprotein A4)
- APOA5 (apolipoprotein A5)
- APOB (apolipoprotein B)
- APOC3 (apolipoprotein C3)
- APOE (apolipoprotein E)
- CD36 (CD36 molecule (CD36 blood group))
- CEL (carboxyl ester lipase)
- CES1 (carboxylesterase 1)
- CETP (cholesteryl ester transfer protein)
- CPT1A (carnitine palmitoyltransferase 1A)
- CPT1B (carnitine palmitoyltransferase 1B)
- CPT2 (carnitine palmitoyltransferase 2)
- DGAT1 (diacylglycerol O-acyltransferase 1)
- DGAT2 (diacylglycerol O-acyltransferase 2)
- LIPA (lipase A, lysosomal acid type)
- LIPC (lipase C, hepatic type)
- LIPE (lipase E, hormone sensitive type)
- LIPF (lipase F, gastric type)
- LIPG (lipase G, endothelial type)
- LPL (lipoprotein lipase)
- MGLL (monoglyceride lipase)
- MOGAT1 (monoacylglycerol O-acyltransferase 1)
- MOGAT2 (monoacylglycerol O-acyltransferase 2)
- MOGAT3 (monoacylglycerol O-acyltransferase 3)
- MTTP (microsomal triglyceride transfer protein)
- P4HB (prolyl 4-hydroxylase subunit beta)
- PLB1 (phospholipase B1)
- PNLIP (pancreatic lipase)
- PNLIPRP1 (pancreatic lipase related protein 1)
- PNLIPRP2 (pancreatic lipase related protein 2 (gene/pseudogene))
- PNPLA3 (patatin like domain 3, 1-acylglycerol-3-phosphate O-acyltransferase)
- PNPLA4 (patatin like domain 4, phospholipase and triacylglycerol lipase)
- SLC27A1 (solute carrier family 27 member 1)

Gene set: TG(22:2(13Z,16Z)/20:3(5Z,8Z,11Z)/22:6(4Z,7Z,10Z,13Z,16Z,19Z))
Link: http://www.hmdb.ca/metabolites/HMDB54469
